Signature: Breast_Rozenchan09_23genes
Species: Homo sapiens
Database: GeneSigDB
Source paper: PMID 19530251, 19530251_suppinfo21

Genes (15):
BAMBI, CCN2, CDKN1B, DCUN1D4, EIF1B, GTF2E2, LITAF, NENF, SQOR, SUMF1, TACC1, TIMM17A, TMEM164, TRIR, VSIR
